Organism: Homo sapiens
Source: Harmonizome dataset TargetScan Predicted Nonconserved microRNA Targets
Set type: microRNA
Association: target gene-microRNA associations predicted using nonconserved miRNA seed sequences
Measurement: association by computational motif search

Genes (381):
CDC37L1, SERF1B, SERF1A, TNFAIP6, KCTD3, CXCL8, GNB4, SH3YL1, KLC4, XPOT, MTMR11, P2RY6, PCYOX1L, UGT2A3, RNF212, FMNL2, DACH1, TCHHL1, SNX5, CTTNBP2, GIT2, RFTN2, TSPAN2, MIR646HG, ZNF761,
SCAMP1, SPPL2A, CYP39A1, KRABD5, COPS3, ZNF468, SIAH3, RP1L1, DPPA2, CREBL2, L2HGDH, PSMF1, ZNF28, VWA8, OSBPL1A, PWWP2A, PDE6A, TMPRSS11B, ZNF626, MAP10, LBR, SLC22A2, KBTBD7, PGM2, ALG10,
SI, UPF3B, DNAJB7, NLRP1, TRMT11, PDE8A, DNAJB3P, ZNF239, ZNF860, ALG10B, SFMBT1, RAPGEF4, TUSC3, GRK1, DCAF13, CROT, ZNF333, ADCYAP1, CCL28, BLOC1S4, LYPLA1, LLGL2, PABPC5, BBOX1, NIF3L1,
TRIM5, SMARCC1, KRT34, ERP44, LYRM2, SAMD9, KNL1, ZNF517, IMMP2L, SH2D3A, SLF1, PIWIL4, GCSAML, CYTIP, CCDC125, FNIP1, ARG1, SPO11, MINAR1, ARSL, KLF3, TTLL2, SOCS4, LONP2, ETS2,
ATP8B4, PTBP3, SCRN1, ZNF236, HAUS2, IL1RAP, TNFSF18, ERN2, PIAS2, ZNF800, KBTBD8, EPHA5, CYP3A5, ZNF714, MIS18A, CCDC40, C15orf32, ZNF676, NPVF, ZNF765, APOBEC3D, HSD17B7, NWD2, SYF2, CTCFL,
TRNAU1AP, CCDC91, NIT1, DIO3, LHX9, KIF16B, CCNYL1, ZNF345, RBPMS, RB1, TRIM73, YME1L1, CCNE2, ANGPTL7, EPOR, PM20D2, HNMT, ATF3, ZNF551, PABIR2, TRIM74, PPP1R2, IFT38, NUBP1, ALKBH1,
HSD17B1, LSM14A, L1TD1, MAK, MLPH, DENND2C, SPTLC1, FSHB, SERINC1, EPPIN, ZNF100, GIMAP4, TMEM74, CCDC117, PAPLN, NUBPL, BCL11A, KICS2, STK38L, STEEP1, GOLGA6A, GOLGA6B, GPD2, AIRIM, TMEM203,
CLEC2B, PUS7, SFPQ, C4orf46, HAS3, UGT2A1, HTR2A, MATR3, UGT2A2, MEGF6, ABHD12B, EXOC3L2, TRIM65, CNNM4, ZNF696, SELENOV, EPB41, WDR36, ACER3, ABCF2, TMEM25, PLPP5, FAM174A, OASL, GRIN2B,
EBF3, SLFN5, NIFK, TWSG1, FAM234B, CFD, MPHOSPH6, MAP7, ZNF425, MTRF1, DR1, GJD4, ZNF366, RAD51, RAB33B, DRC8, PAQR3, CEP19, AMZ1, SVIL, SULT1C4, ALS2CL, BAG5, CSPG4, DIPK2A,
MGST3, TLE1, TMEM50A, BLZF1, TPD52, LDHAL6B, RRAS2, PTHLH, DCC, TPD52L3, IL18R1, ZNF197, TOR1AIP1, CDKL3, INPP5F, ABCC9, ELK4, GCNT1, LYPLAL1, TSPYL5, COL6A6, COBLL1, MS4A12, CRISP3, MOGAT3,
CYP1A2, ZNF91, C21orf58, IK, HHATL, TBK1, TMCC1, KRABD4, OSTC, RIPOR2, MRPL35, FAM184B, VSTM4, SYT11, ANGPTL5, FRA10AC1, SULT1A4, SULT1A3, SLC2A11, ANXA4, MTPN, KRIT1, COA8, AQP9, PTAR1,
SCN9A, SLFN13, ORC1, PRKCQ, BPNT1, EGF, P2RY14, TRIM56, JAKMIP2, LYRM7, GRIA4, SAPCD2, EGFR, SLC30A9, HLA-DPB1, VEZF1, ABCA10, IFI16, ABRAXAS2, MECR, TRIM22, ANXA6, CLTRN, LMNB2, STAM2,
TMF1, SLCO1C1, MTMR9, PYROXD1, TLR7, MXRA5, PGPEP1, SH3TC2, PKHD1, ARGFX, PSIP1, ADAM28, ZBTB1, SOX14, USP49, TMSB4Y, LACC1, SPDYE6, YOD1, NTS, CD164, GOLGA6D, IMPA1, AP4S1, DOCK8,
ARL14EP, TAS2R13, PAK2, DNAJC15, HEPACAM2, TOMM70, BMP6, HOXA13, FBXL17, IRX2, TRMT13, RPGR, SRD5A3, AMACR, MRM2, ELMOD2, CNDP2, ZSCAN31, ZNF112, ARSD, NIT2, OSBPL8, MEOX1, ZKSCAN3, PLAAT5,
LHFPL3, ZNF813, TMEM212, MS4A7, ANKRD6, NDUFAF1, THEMIS, RTTN, LINC02901, ILDR1, POLR1F, KRTAP20-3, PHIP, CLDN10, PLRG1, AIPL1, RBM12, SLC6A15, FAM20A, GPM6A, CLSPN, FUT3, LCTL, MT1H, RPL31,
DIRAS2, KRI1, PCSK6, SLC1A1, ARL14, MAFF

Gene set: hsa-miR-3674
Link: http://www.targetscan.org/cgi-bin/targetscan/vert_70/targetscan.cgi?mirg=hsa-miR-3674
